GO term: retinol O-fatty-acyltransferase activity
Species: Rattus norvegicus
Database: Gene Ontology annotations
Description: Catalysis of the reaction: acyl-CoA + retinol = CoA + retinyl ester.
Identifier: GO:0050252
Parent terms: is a acyltransferase activity, transferring groups other than amino-acyl groups
Aspect: molecular function
Evidence codes: IBA biological aspect of ancestor; IEA electronic annotation; ISO sequence orthology; ISS sequence or structural similarity

Genes annotated directly (3):
- Awat2 (acyl-CoA wax alcohol acyltransferase 2): enables, IBA; IEA; ISO
- Dgat1 (diacylglycerol O-acyltransferase 1): enables, IEA; ISS; ISO
- Dgat2 (diacylglycerol O-acyltransferase 2): enables, IEA; ISS; ISO
